# Clk2

Organism: Mus musculus
Source: miEAA, NPInter mature

microRNAs (9):
- mmu-miR-18a-5p
- mmu-miR-18b-5p
- mmu-miR-204-5p
- mmu-miR-211-5p
- mmu-miR-302c-3p
- mmu-miR-423-3p
- mmu-miR-493-3p
- mmu-miR-708-5p
- mmu-miR-7670-3p
